pyruvate metabolic process (GO:0006090)
Caenorhabditis elegans, WormEnrichr library GO Biological Process AutoRIF

Set type: genes linked to the term through PubMed papers that mention both

Genes (37):
mev-1, daf-8, mtl-1, skn-1, aak-2, daf-16, daf-18, pdr-1, akt-1, oxi-1, atf-7, fzo-1, pdhk-2, gst-24, sir-2.2, pha-4, elt-2, daf-14, eat-3, C07E3.9, gcs-1, hsf-1, pdk-1, avr-14, sir-2.3,
daf-2, gss-1, ogt-1, sir-2.1, isp-1, age-1, daf-7, oga-1, hif-1, pmk-1, slcf-1, nhr-49
